# protein kinase activity

Organism: Rattus norvegicus
Source: Gene Ontology annotations
Aspect: molecular function
Evidence codes: IBA biological aspect of ancestor; IDA direct assay; IEA electronic annotation; IMP mutant phenotype; ISO sequence orthology; ISS sequence or structural similarity; TAS traceable author statement

Catalysis of the phosphorylation of an amino acid residue in a protein, usually according to the reaction: a protein + ATP = a phosphoprotein + ADP.

Genes annotated directly (47):
- Abl1 (ABL proto-oncogene 1, non-receptor tyrosine kinase): enables, IMP PMID:15629889; IEA; ISO
- Akt1 (AKT serine/threonine kinase 1): enables, IDA PMID:12084817; IDA PMID:7774014; IDA PMID:9112399; IEA; 1 more
- Aurkb (aurora kinase B): enables, IMP PMID:9450992; IEA
- Bub1 (BUB1 mitotic checkpoint serine/threonine kinase): enables, IEA; IBA; ISO
- Bub1b (BUB1 mitotic checkpoint serine/threonine kinase B): enables, IBA; IEA; ISO
- Camk2d (calcium/calmodulin-dependent protein kinase II delta): enables, IMP PMID:22514276; IEA
- Camkk2 (calcium/calmodulin-dependent protein kinase kinase 2): enables, TAS PMID:9276695; IEA
- Cdk5 (cyclin-dependent kinase 5): enables, IDA PMID:12084709; IDA PMID:17202132; IEA; ISO
- Chek1 (checkpoint kinase 1): enables, IDA PMID:11278490; IEA; ISO
- Chek2 (checkpoint kinase 2): enables, IDA PMID:11278490; IEA; ISO
- Clk3 (CDC-like kinase 3): enables, IDA PMID:8679717; IEA
- Coq8a (coenzyme Q8A): enables, ISS
- Dclk1 (doublecortin-like kinase 1): enables, IDA PMID:12590608; IEA; ISO
- Dyrk1a (dual specificity tyrosine phosphorylation regulated kinase 1A): enables, IDA PMID:11877424; IEA
- Elp1 (elongator acetyltransferase complex subunit 1): enables, IDA PMID:12133632
- Fyn (FYN proto-oncogene, Src family tyrosine kinase): enables, IDA PMID:12353920; IEA; ISO
- Grk5 (G protein-coupled receptor kinase 5): enables, IBA
- Hk1 (hexokinase 1): enables, IDA PMID:7531990
- Ilk (integrin-linked kinase): enables, IDA PMID:18535176; IEA
- Insr (insulin receptor): enables, IDA PMID:17429032; IEA
- Irak1 (interleukin-1 receptor-associated kinase 1): enables, IDA PMID:15793310; IEA; ISO
- Map2k5 (mitogen activated protein kinase kinase 5): enables, IDA PMID:7499418; IEA
- Map3k14 (mitogen-activated protein kinase kinase kinase 14): enables, IMP PMID:18722355; IEA; ISO
- Map3k8 (mitogen-activated protein kinase kinase kinase 8): enables, IDA PMID:8510223; IEA
- Mark1 (microtubule affinity regulating kinase 1): enables, IDA PMID:9108484; IEA
- Mos (MOS proto-oncogene, serine/threonine kinase): enables, TAS PMID:9779826; IEA; IBA
- Obscn (obscurin, cytoskeletal calmodulin and titin-interacting RhoGEF): enables, IBA; ISO
- Pak1 (p21 (RAC1) activated kinase 1): enables, IDA PMID:15542607; IEA; ISO; ISS PMID:8805275
- Pak3 (p21 (RAC1) activated kinase 3): enables, IDA PMID:7559638; IEA; ISO
- Pdgfrb (platelet derived growth factor receptor beta): enables, TAS PMID:11557582; IEA; ISO
- Pkn1 (protein kinase N1): enables, IDA PMID:8943281; IEA; ISO
- Plk3 (polo-like kinase 3): enables, TAS PMID:10523297; IEA
- Ppp1r9b (protein phosphatase 1, regulatory subunit 9B): enables, IDA PMID:9653190
- Prkaa2 (protein kinase AMP-activated catalytic subunit alpha 2): enables, IDA PMID:12065578; IEA
- Prkcz (protein kinase C, zeta): enables, TAS PMID:11779137; IEA; ISO
- Prkd1 (protein kinase D1): enables, IDA PMID:16648482; IEA
- Ripk3 (receptor-interacting serine-threonine kinase 3): enables, IEA; ISS (part of necroptotic signaling pathway); IBA; ISO
- Rps6kb1 (ribosomal protein S6 kinase B1): enables, IDA PMID:11574531; IEA; ISO
- Rps6kb2 (ribosomal protein S6 kinase B2): enables, IDA PMID:11431469; IDA PMID:11574531; IEA; ISO
- Slk (STE20-like kinase): enables, IDA PMID:18420945; IEA
- Stk16 (serine/threonine kinase 16): enables, IDA PMID:10947953; IEA
- Stk17b (serine/threonine kinase 17b): enables, IDA PMID:12966074; IEA
- Syk (spleen associated tyrosine kinase): enables, IDA PMID:16861349; IEA; ISO
- Taok1 (TAO kinase 1): enables, IDA (has input Taok1) PMID:18216281; IEA
- Tesk1 (testis associated actin remodelling kinase 1): enables, IDA PMID:11555644; IEA; ISS; ISO
- Trpm6 (transient receptor potential cation channel, subfamily M, member 6): enables, IBA; IEA; ISO
- Trpm7 (transient receptor potential cation channel, subfamily M, member 7): enables, IDA PMID:11161216; IBA; IEA; ISO

Genes annotated directly: enables, IEA (369):
4930488N24Rikl, 4932415M13Rikl, AABR07006724.1, Aak1, Aatk, Abl2, Acvr1b, Acvr1c, Acvr2a, Acvr2b, Acvrl1, Afdnl1, Akt3, Alk, Amhr2, Ankk1, Araf, Axl, Blk, Bmpr1a, Bmpr1b, Bmx, Brsk1, Brsk2, Btk,
Camk1, Camk1d, Camk1g, Camk2a, Camk2b, Camk2g, Camk4, Camkk1, Ccl12, Cdc42bpa, Cdc42bpg, Cdk10, Cdk11b, Cdk11bl1, Cdk13, Cdk15, Cdk16, Cdk17, Cdk18, Cdk19, Cdk20, Cdk6, Cdk9, Cdkl1, Cdkl2,
Cdkl3, Cdkl4, Cit, Clk1, Clk2, Clk4, Csf1r, Csk, Csnk1g1, Csnk1g2, Csnk1g3, Csnk2a1, Dapk2, Ddr1, Ddr2, Dmpk, Dstyk, Dyrk2, Dyrk4, Egfr, ENSRNOG00000067941, Epha1, Epha10, Epha2, Epha3,
Epha4, Epha5, Epha6, Epha7, Epha8, Ephb1, Ephb2, Ephb3, Ephb4, Erbb2, Erbb3, Erbb4, Ern1, Ern2, Fgfr1, Fgfr2, Fgfr3, Fgfr4, Fgr, Flt1, Flt3, Flt4, Frk, Gak, Grk1,
Grk3, Gucy2c, Gucy2d, Gucy2e, Gucy2f, Gucy2g, Hck, Hipk1, Igf1r, Insrr, Irak4, Itk, Jak1, Jak2, Jak3, Kalrn, Kdr, Kit, Ksr2, Lats1, Lats2, Lck, Limk1, LOC100910657, LOC100911229,
LOC102551311, LOC120093063, LOC120093081, LOC120093090, LOC120100105, LOC134478818, LOC134478836, LOC134479633, LOC134479830, LOC134479831, LOC134479832, LOC134479845, LOC134480323, LOC134482751, LOC134482773, LOC134482784, LOC134482790, LOC134482794, LOC134482834, LOC134482835, LOC134482841, LOC134482856, LOC134484870, LOC134484872, LOC134484873,
LOC134484876, LOC134484877, LOC134484878, LOC134484879, LOC134484880, LOC134484999, LOC134485001, LOC134485003, LOC134485004, LOC134485006, LOC134485012, LOC134485014, LOC134485015, LOC134485018, LOC134485019, LOC134485024, LOC134485026, LOC134485033, LOC134485034, LOC134485035, LOC134485044, LOC134485045, LOC134485047, LOC134485048, LOC134485056,
LOC134485061, LOC134485063, LOC134485064, LOC134485065, LOC134485067, LOC134485068, LOC134485069, LOC134485070, LOC134485071, LOC134485075, LOC134485076, LOC134485077, LOC134485079, LOC134485080, LOC134485081, LOC134485082, LOC134485084, LOC134485087, LOC134485089, LOC134485090, LOC134485091, LOC134485092, Map2k1, Map2k2, Map2k3,
Map2k4, Map2k6, Map2k7, Map3k11, Map3k12, Map3k13, Map3k15, Map3k19, Map3k20, Map3k21, Map3k6, Map3k7, Map3k9, Map4k4, Mapk10, Mapk4, Mapkapk2, Mapkapk3, Mark2, Mark3, Mark4, Mast1, Mast2, Mast3, Mast4,
Mastl, Matk, Mertk, Mink1, Mknk1, Mknk2, Mok, Mst1r, Musk, Mylk, Mylk2, Mylk3, Mylk4, Myo3b, Nek3, Nek4, Nek6, Nek7, Nek8, Nek9, Nim1k, Npr1, Npr2, Ntrk1, Ntrk2,
Ntrk3, Nuak1, Nuak2, Oxsr1, Pask, Pbk, Pdk2, Pdpk1, Phkg1, Phkg2, Pik3r4, Pim1, Pim3, Pkn2, Pkn3, Plk2, Plk4, Pnck, Pomk, Prkacb, Prkcb, Prkd3, Prkg2, Prkx, Prpf4b,
Ptk2, Ptk6, Ret, RGD1565323, Riok2, Ripk2, Ripk4, Rock1, Ror1, Ror2, Ros1, Rps6ka1, Rps6ka3, Rps6ka4, Rps6ka5, Rps6ka6, Rskr, Sbk1, Sbk2, Sbk3, Sgk2, Sgk3, Sik1, Sik2, Sik3,
Smok, Smok2a, Smok2al1, Smok2al2, Smok2bl, Smok3al1, Smok4al, Smokl1, Smokl2, Smokl4, Smokl5, Smokl7, Smokl8, Smokwl2, Smokwl3, Smokwl5, Smokwl6, Smokyl-ps1, Snrk, Srms, Srpk1, Srpk2, Srpk3, Stk10, Stk11,
Stk25, Stk32a, Stk32b, Stk32c, Stk33, Stk36, Stk38, Stk38l, Stk40, Styk1, Taok2, Taok3, Tec, Tek, Tesk2, Tex14, Tgfbr2, Tie1, Tlk1, Tlk2, Tnk1, Tnk2, Tp53rka, Tp53rkb, Trio,
Tssk1b, Tssk2, Tssk5, Tssk6, Ttk, Ttn, Txk, Tyk2, Tyro3, Uhmk1, Uhmk1l1, Ulk2, Ulk3, Vrk2, Wee2, Wnk2, Wnk4, Yes1, Zfp160l

Genes annotated directly: enables, ISO (14):
Atm, Ccl5, Fam20c, Ikbke, Map3k3, Mapk14, Mapk7, Mtor, Nme7, Prkdc, Rassf2, Stradb, Taf1, Tssk4

Genes annotated directly: enables, IEA; ISO (112):
- Acvr1 (activin A receptor type 1)
- Akt2 (AKT serine/threonine kinase 2)
- Atr (ATR checkpoint kinase)
- Aurkc (aurora kinase C)
- Avp (arginine vasopressin)
- Bckdk (branched chain ketoacid dehydrogenase kinase)
- Bmp2k (BMP-2 inducible kinase)
- Braf (B-Raf proto-oncogene, serine/threonine kinase)
- Ccnd1 (cyclin D1)
- Cdc42bpb (CDC42 binding protein kinase beta)
- Cdc7 (cell division cycle 7)
- Cdk1 (cyclin-dependent kinase 1)
- Cdk12 (cyclin-dependent kinase 12)
- Cdk14 (cyclin-dependent kinase 14)
- Cdk2 (cyclin dependent kinase 2)
- Cdk4 (cyclin-dependent kinase 4)
- Cdk7 (cyclin-dependent kinase 7)
- Cdk8 (cyclin-dependent kinase 8)
- Cdkl5 (cyclin-dependent kinase-like 5)
- Chuk (component of inhibitor of nuclear factor kappa B kinase complex)
- Cilk1 (ciliogenesis associated kinase 1)
- Csnk1e (casein kinase 1, epsilon)
- Csnk2a2 (casein kinase 2 alpha 2)
- Dapk1 (death associated protein kinase 1)
- Dapk3 (death-associated protein kinase 3)
- Dclk2 (doublecortin-like kinase 2)
- Dclk3 (doublecortin-like kinase 3)
- Dyrk1b (dual specificity tyrosine phosphorylation regulated kinase 1B)
- Dyrk3 (dual specificity tyrosine phosphorylation regulated kinase 3)
- Eif2ak1 (eukaryotic translation initiation factor 2 alpha kinase 1)
- Eif2ak3 (eukaryotic translation initiation factor 2 alpha kinase 3)
- Eif2ak4 (eukaryotic translation initiation factor 2 alpha kinase 4)
- Fer (FER tyrosine kinase)
- Fes (FES proto-oncogene, tyrosine kinase)
- Grk2 (G protein-coupled receptor kinase 2)
- Grk6 (G protein-coupled receptor kinase 6)
- Gsk3a (glycogen synthase kinase 3 alpha)
- Haspin (histone H3 associated protein kinase)
- Hipk2 (homeodomain interacting protein kinase 2)
- Hipk3 (homeodomain interacting protein kinase 3)
- Hipk4 (homeodomain interacting protein kinase 4)
- Hunk (hormonally upregulated Neu-associated kinase)
- Irak3 (interleukin-1 receptor-associated kinase 3)
- Ksr1 (kinase suppressor of ras 1)
- Limk2 (LIM domain kinase 2)
- Lrrk2 (leucine-rich repeat kinase 2)
- Ltk (leukocyte receptor tyrosine kinase)
- Lyn (LYN proto-oncogene, Src family tyrosine kinase)
- Mak (male germ cell-associated kinase)
- Map3k1 (mitogen-activated protein kinase kinase kinase 1)
- Map3k10 (mitogen activated protein kinase kinase kinase 10)
- Map3k2 (mitogen activated protein kinase kinase kinase 2)
- Map3k4 (mitogen activated protein kinase kinase kinase 4)
- Map3k5 (mitogen-activated protein kinase kinase kinase 5)
- Mapk1 (mitogen activated protein kinase 1)
- Mapk3 (mitogen activated protein kinase 3)
- Mapk6 (mitogen-activated protein kinase 6)
- Mapk8 (mitogen-activated protein kinase 8)
- Mapk9 (mitogen-activated protein kinase 9)
- Mapkapk5 (MAPK activated protein kinase 5)
- Melk (maternal embryonic leucine zipper kinase)
- Met (MET proto-oncogene, receptor tyrosine kinase)
- Mmd (monocyte to macrophage differentiation-associated)
- Mmd2 (monocyte to macrophage differentiation-associated 2)
- Myo3a (myosin IIIA)
- Nek1 (NIMA-related kinase 1)
- Nek10 (NIMA-related kinase 10)
- Nek2 (NIMA-related kinase 2)
- Nek5 (NIMA-related kinase 5)
- Nlk (nemo like kinase)
- Nrk (Nik related kinase)
- Pak2 (p21 (RAC1) activated kinase 2)
- Pak4 (p21 (RAC1) activated kinase 4)
- Pdgfra (platelet derived growth factor receptor alpha)
- Pdk1 (pyruvate dehydrogenase kinase 1)
- Pdk3 (pyruvate dehydrogenase kinase 3)
- Pdk4 (pyruvate dehydrogenase kinase 4)
- Pik3c3 (phosphatidylinositol 3-kinase, catalytic subunit type 3)
- Pim2 (Pim-2 proto-oncogene, serine/threonine kinase)
- Pink1 (PTEN induced kinase 1)
- Pkdcc (protein kinase domain containing, cytoplasmic)
- Plk1 (polo-like kinase 1)
- Prkaa1 (protein kinase AMP-activated catalytic subunit alpha 1)
- Prkaca (protein kinase cAMP-activated catalytic subunit alpha)
- Prkca (protein kinase C, alpha)
- Prkcd (protein kinase C, delta)
- Prkcg (protein kinase C, gamma)
- Prkch (protein kinase C, eta)
- Prkcq (protein kinase C, theta)
- Prkd2 (protein kinase D2)
- Prkg1 (protein kinase cGMP-dependent 1)
- Pskh1 (protein serine kinase H1)
- Ptk2b (protein tyrosine kinase 2 beta)
- Raf1 (Raf-1 proto-oncogene, serine/threonine kinase)
- Rock2 (Rho-associated coiled-coil containing protein kinase 2)
- Rps6ka2 (ribosomal protein S6 kinase A2)
- Sgk1 (serum/glucocorticoid regulated kinase 1)
- Src (SRC proto-oncogene, non-receptor tyrosine kinase)
- Stk26 (serine/threonine kinase 26)
- Stk31 (serine threonine kinase 31)
- Stk39 (serine threonine kinase 39)
- Stk4 (serine/threonine kinase 4)
- Tgfbr1 (transforming growth factor, beta receptor 1)
- Tnik (TRAF2 and NCK interacting kinase)
- Trim24 (tripartite motif-containing 24)
- Trim28 (tripartite motif-containing 28)
- Ulk1 (unc-51 like autophagy activating kinase 1)
- Vrk1 (VRK serine/threonine kinase 1)
- Wee1 (WEE1 G2 checkpoint kinase)
- Wnk1 (WNK lysine deficient protein kinase 1)
- Wnk3 (WNK lysine deficient protein kinase 3)
- Zap70 (zeta chain of T cell receptor associated protein kinase 70)

Genes annotated directly: enables, IEA; IBA (10):
Grk4, Lmtk2, Lmtk3, Nek11, Pdik1l, Peak1, Pkmyt1, Prag1, Speg, Stk35

Genes annotated directly: enables, IEA; ISS; ISO (10):
- Aurka (aurora kinase A)
- Csnk1a1 (casein kinase 1, alpha 1)
- Csnk1d (casein kinase 1, delta)
- Eif2ak2 (eukaryotic translation initiation factor 2-alpha kinase 2)
- Gsk3b (glycogen synthase kinase 3 beta)
- Ikbkb (inhibitor of nuclear factor kappa B kinase subunit beta)
- Prkce (protein kinase C, epsilon)
- Prkci (protein kinase C, iota)
- Ripk1 (receptor interacting serine/threonine kinase 1)
- Tnni3k (TNNI3 interacting kinase)

Genes annotated directly: enables, ISS; ISO (4):
Ccl3 Coq8b Mapk15 Stk3

Shown not to apply (14):
- Coq8b : enables, ISS; ISO
- Snx15 (sorting nexin 15): enables, IBA
- Coq8a : enables, ISS; ISO
- Mapk7 : enables, ISO
- Ephb6 (Eph receptor B6)
- Mlkl (mixed lineage kinase domain like pseudokinase): enables, ISO
- Tssk4 : enables, ISO
- Stradb : enables, ISO
- Ryk (receptor-like tyrosine kinase): enables, ISO
- Hspb8 (heat shock protein family B (small) member 8): enables, ISO
- Trib2 (tribbles pseudokinase 2): enables, ISO
- Strada (STE20 related adaptor alpha)
- Nrbp1 (nuclear receptor binding protein 1): enables, ISO
- Rps6kc1 (ribosomal protein S6 kinase C1): enables, IBA; ISO

Further genes annotated to more specific terms (94):
Alpk1 Alpk2 Alpk3 Baz1b Bcr Blvra Bmpr2 Brd2 Brd4 Camkv Cask Ccnb1 Ccnd3 Ccnk Chka Ciita Cpne3 Csnk2b Dcaf1 Dgkq Dipk1c Eef2k Efemp1 Eng ENSRNOG00000062879
ENSRNOG00000063421 Ephb6 Fastk Fgfrl1 Fjx1 Hjv Htatip2 Igf2r Itpka LOC134486345 Lrrk1 Ly6g6e Maged1 Map4k1 Map4k2 Map4k3 Map4k5 Mapk11 Mapk12 Mapk13 Mapkap1 Mir140 Mlst8 Mst1 Mup4l1
Nme1 Nme2 Nrbp2 Nrg2 Nrp1 Nrp2 Pak5 Pak6 Pck1 Pck2 Pdgfrl Pgk1 Pgk1l1 Pik3ca Pik3cb Pik3cg Pikfyve Pkm Pkml1 Prkab2 Prkag1 Prkag2 Prkag3 Ptk7 Rictor
Riok1 Riok3 Rps6kl1 Rptor Shc3 Smg1 Smokl9 Sostdc1 Stk24 Strada Tbk1 Tgfbr3 Tgfbr3l Top1 Tssk3 Ttbk1 Ttbk2 Twf1 Vrk3

Identifier: GO:0004672
Parent terms: is a kinase activity; is a phosphotransferase activity, alcohol group as acceptor; is a catalytic activity, acting on a protein
Child terms with annotated genes: protein histidine kinase activity (2); protein serine/threonine kinase activity (531); protein serine/threonine/tyrosine kinase activity (36); protein tyrosine kinase activity (140); transmembrane receptor protein kinase activity (76); histone kinase activity (31); beta-adrenergic receptor kinase activity (4); cyclin-dependent protein kinase activity (29); protein serine kinase activity (using GTP as donor) (1); protein serine kinase activity (278)
